Relations of Homo sapiens CSF1R in curated interaction databases, through Pathway Commons

CSF1R interacts with BTRC (IntAct/BioGRID) [PMID 35384245]; CALM1 (BioGRID) [PMID 35384245]; CALM2 (IntAct/BioGRID) [PMID 35384245]; CALM3 (BioGRID) [PMID 35384245]; CBL (BioGRID/HPRD) [PMID 7782294, 10025673, 10648820, 11847211, 11850825]; CDC37 (IntAct/BioGRID) [PMID 35384245]; CPD (IntAct/BioGRID) [PMID 35384245]; CSF1 (IntAct/DIP/BioGRID/HPRD) [PMID 2408759, 8355686, 22153499, 22483114, 22902366, 26235028]; CTDSP1 (IntAct/BioGRID) [PMID 28065597]; CTDSP2 (IntAct/BioGRID) [PMID 28065597]; CUL1 (IntAct/BioGRID) [PMID 35384245]; EPHA2 (IntAct/BioGRID) [PMID 35384245]; EPHA7 (IntAct/BioGRID) [PMID 35384245]; EPHB2 (IntAct/BioGRID) [PMID 35384245]; FBXW11 (IntAct/BioGRID) [PMID 35384245]; FYN (IntAct/BioGRID/HPRD) [PMID 7681396]; GOPC (IntAct/BioGRID) [PMID 35384245]; GORASP2 (IntAct/BioGRID) [PMID 35384245]; GRAP2 (IntAct/BioGRID/HPRD) [PMID 9857184, 25241761]; GRB2 (BioGRID/HPRD) [PMID 7597091, 9380408, 10025673]; GSTCD (IntAct/BioGRID) [PMID 35384245]; HGS (IntAct/BioGRID) [PMID 35384245]; HSP90AA1 (BioGRID) [PMID 22939624]; HSP90AB1 (IntAct) [PMID 22939624]; HSPA1A (BioGRID) [PMID 35384245].
CSF1R interacts with HSPA1B (BioGRID) [PMID 35384245]; HSPA7 (BioGRID) [PMID 35384245]; HSPD1 (IntAct) [PMID 31585087]; IFNA1 (IntAct) [PMID 31585087]; IFNA13 (IntAct) [PMID 31585087]; IL34 (IntAct/DIP) [PMID 22483114, 23478061]; INPP5D (BIND/HPRD) [PMID 15735664]; INPPL1 (BIND/HPRD) [PMID 15735664]; ITGAV (BioGRID) [PMID 16600665]; JPH1 (IntAct/BioGRID) [PMID 35384245]; KIDINS220 (IntAct/BioGRID) [PMID 35384245]; KIT (BioGRID) [PMID 9949175]; LAMC2 (BioGRID) [PMID 18593464]; LIFR (IntAct) [PMID 31585087]; LYN (BioGRID/HPRD) [PMID 7636265]; NEDD8 (IntAct/BioGRID) [PMID 35384245]; PAN2 (BioGRID) [PMID 23398456]; PDCL3 (BioGRID) [PMID 23792958]; PDGFRB (BioGRID) [PMID 33961781]; PDIA4 (IntAct/BioGRID) [PMID 35384245]; PFDN6 (BIND) [PMID 16007221]; PIK3CA (BioGRID) [PMID 9380408]; PIK3R1 (BIND/IntAct/BioGRID/HPRD) [PMID 8947469, 10025673, 15735664, 25241761, 35384245]; PIK3R2 (BioGRID/HPRD) [PMID 1334406]; PKM (IntAct) [PMID 24606918].
CSF1R interacts with POLDIP3 (IntAct/BioGRID) [PMID 35384245]; RASA1 (HPRD) [PMID 2172781]; RUNX1 (BIND) [PMID 16007221]; SHC1 (BioGRID/HPRD) [PMID 7520523, 10025673]; SOCS1 (BIND/BioGRID/HPRD) [PMID 10022833, 11297560, 29991678]; SOCS3 (BioGRID/HPRD) [PMID 12133942]; SOS1 (BioGRID/HPRD) [PMID 7520523, 10025673]; SRC (BioGRID) [PMID 7681396]; STAP2 (BioGRID) [PMID 17512498]; THOC5 (HPRD) [PMID 10597251]; TRIP11 (IntAct/BioGRID) [PMID 35384245]; VIRMA (BioGRID) [PMID 29507755]; YES1 (BioGRID/HPRD) [PMID 7681396]; YTHDF3 (IntAct/BioGRID) [PMID 35384245]; ZFYVE9 (IntAct/BioGRID) [PMID 35384245].